Organism: Homo sapiens
Source: DSigDB
Evidence: ChEMBL activity

Targets (1):
- NR1H3 (nuclear receptor subfamily 1 group H member 3)

Compound: Riccardin C
